Transcription factor: BHLHE22 (basic helix-loop-helix family member e22)
Species: Homo sapiens
Database: UniBind robust binding sites
Method: ChIP-seq peaks with a well-placed motif match, within 1000 bases of a transcription start site; from most of the collection's experiments

Genes with a site, most supported first (2950):
AL645608.2 RNF223 LINC01342 TNFRSF18 ENSG00000230415 ENSG00000274481 NADK GNB1 MORN1 RER1 ENSG00000227589 LRRC47 CEP104 DFFB C1orf174 LINC01134 KCNAB2 ICMT ICMT-DT ACOT7 KLHL21 RERE ENSG00000232912 H6PD PIK3CD-AS1
PGD UBIAD1 FBXO6 MAD2L2 CLCN6 MTHFR NPPA ENSG00000275915 RNU5E-4P TNFRSF1B MIR7846 HSPB7 IFFO2 RNF186 PLA2G2D ECE1 ECE1-AS1 USP48 AL109936.2 E2F2 MDS2 LOC107984928 ENSG00000232298 CLIC4 MIR4425
ENSG00000285823 PDIK1L DHDDS HMGN2 TRNAU1AP YTHDF2 ENSG00000289291 SRSF4 LAPTM5 ENSG00000284543 PTP4A2 LOC128031832 MTMR9LP LCK AC114489.1 YARS1 CLSPN THRAP3 MIR6732 AIRIM AL354702.2 BMP8A BMP8B LOC101929536 LOC130932201
LINC02811 MYCL CCDC30 LOC107984948 DMAP1 RNU5F-1 RNU5D-1 PLK3 DYNLT4 ENSG00000290041 UROD HECTD3 KLHL27 TMEM275 CDKN2C ENSG00000290102 MIR4421 MIR6500 LINC01562 RNF11 TTC39A TTC39A-AS1 MIR761 TXNDC12 BTF3L4
ENSG00000230138 NDC1 TMEM59 ENSG00000237352 AL513493.1 ENSG00000238139 ENSG00000233099 ZZZ3 USP33 AL035706.1 SSX2IP LRRC8D ENSG00000272931 GFI1 RN7SL692P F3 ENSG00000288736 SLC35A3 AC118553.1 ENSG00000283761 CDC14A ENSG00000270342 PRMT6 SLC25A24 ENSG00000280186
CLCC1 CYB561D1 CHI3L2 DENND2D TMIGD3 ADORA3 INKA2 MOV10 PPM1J ENSG00000261595 ENSG00000224167 LINC01356 DCLRE1B AP4B1 MIR548AC TTF2 CD101-AS1 NUDT17 RPL6P31 ADAMTSL4 MIR4257 ENSG00000203804 RN7SL473P ANXA9 VPS72
ZNF687 ZNF687-AS1 CGN TUFT1 AL365436.2 TDRKH TDRKH-AS1 S100A10 LCE3A ENSG00000238279 S100A5 S100A2 DENND4B ENSG00000289935 SLC39A1 CREB3L4 AL358472.3 ATP8B2 PSMD8P1 CHRNB2 LOC107985206 KCNN3 PMVK AL451085.1 ENSG00000289103
MUC1 THBS3 RUSC1 RUSC1-AS1 RXFP4 LMNA BGLAP ENSG00000289593 BCAN-AS2 NTRK1 CD1E OR10T2 FCRL6 TAGLN2 PEA15 CD84 F11R TSTD1 ENSG00000270149 KLHDC9 FCER1G AL831711.1 FCRLB NOS1AP NUF2
RGS5 LOC127814295 POGK SFT2D2 ATP1B1 ENSG00000288139 ENSG00000231424 TNFSF4 RABGAP1L RABGAP1L-DT ENSG00000260990 COP1 ENSG00000236021 TOR3A ENSG00000251520 STX6 RGS16 LINC01686 LAMC1 SMG7 NCF2 TSEN15 ENSG00000223847 AL136987.1 LOC107985241
RGS2 ENSG00000233410 CAMSAP2 RPL34P6 AL358473.1 CSRP1 CSRP1-AS1 PTPN7 TMEM183A PPFIA4 MYBPH LINC01353 ENSG00000288925 ENSG00000285417 AVPR1B AVPR1B-DT IL19 FCAMR C4BPB AL445493.3 LAMB3 AL034351.3 ENSG00000288738 NEK2 NEK2-DT
PPP2R5A LINC02608 PACC1 ENSG00000282718 MIA3 LOC105372984 CNIH3 CNIH3-AS2 ENSG00000234476 AC092811.1 ENSG00000289962 TMEM63A PYCR2 ENSG00000255835 ENSG00000270598 ITPKB ZNF678 LOC105373289 ABCB10 TTC13 ARV1 DISC1 MAP3K21 KCNK1 ENSG00000289057
LINC01132 ENSG00000289377 LNCATV ENSG00000258082 RBM34 ENSG00000289114 AL359921.2 RGS7 LOC124904601 AL359764.2 ZBTB18 ENSG00000289055 HNRNPU BX323046.1 ENSG00000227953 Y_RNA RNU6-1205P PITRM1 ENSG00000229672 RNU6-163P ENSG00000270427 MIR3155A MIR3155B PFKFB3 PFKFB3-AS1
ENSG00000289934 LINC02642 TAF3 CELF2 USP6NL DHTKD1 DCLRE1C PIP4K2A APBB1IP ACBD5 AL160291.1 LRRC37A6P RAB18 MAP3K8 ENSG00000289874 LOC105376479 ZEB1 ZEB1-AS1 ENSG00000228816 AL117336.1 HNRNPF DEPP1 NCOA4 ARHGAP22 WDFY4
CISD1 IPMK CCDC6 ANK3 JMJD1C AC022387.2 SIRT1 HNRNPH3 PBLD VSIR DDIT4 P4HA1 DNAJC9 DNAJC9-AS1 ADK AP3M1 VDAC2 ENSG00000279814 ZCCHC24 ANXA11 TSPAN14 SH2D4B PTEN KLLN MLDHR
STAMBPL1 IFIT2 IFIT3 ENSG00000232229 ENSG00000280560 PCGF5 EXOC6 CYP26A1 AL358613.2 MYOF FRA10AC1 ENTPD1-AS1 AL136181.1 PIK3AP1 SLIT1 LZTS2 KAZALD1 KAZALD1-DT ENSG00000288844 POLL DPCD KCNIP2 TRIM8 ENSG00000272933 ENSG00000166272
RPS15AP29 PDCD11 ATP5MK CALHM2 ENSG00000234699 CALHM1 AL121929.3 ENSG00000287779 ITPRIP GPAM ATRNL1 GFRA1 SHTN1 AC023283.1 SFXN4 INSYN2A PWWP2B AL451069.2 UTF1 AL592071.1 ENSG00000289568 IFITM5 DEAF1 TMEM80 TALDO1
CEND1 PIDD1 TNNI2 LSP1 TSPAN32 C11orf21 CAVIN3 OR2AG2 ENSG00000289518 LINC02709 SBF2 AMPD3 EIF4G2 LOC101928053 LOC124902629 ENSG00000289919 CALCB NUCB2 SVIP AC006299.1 CD59 ABTB2 CAT RAG1 TRAF6
ENSG00000280331 LOC105376650 MAPK8IP1 DGKZ YPEL4 CLP1 ENSG00000254799 MS4A4A MS4A7 MS4A14 ZP1 CYB561A3 CPSF7 SDHAF2 ENSG00000256591 FADS2 FADS1 ASRGL1 AP003306.2 EEF1G ENSG00000289562 PLAAT3 MARK2 RCOR2 NAA40
FERMT3 TRPT1 NUDT22 DNAJC4 FKBP2 LOC114841035 PPP1R14B PPP1R14B-AS1 GPR137 TRMT112 CCDC88B LOC102723878 MIR7155 LINC02724 SLC22A11 ENSG00000289058 EHD1 ATG2A PPP2R5B ARL2 ARL2-SNX15 TM7SF2 AP003068.1 ZNHIT2 AP003068.3
ENSG00000278952 SYVN1 TIGD3 ENSG00000289231 SLC25A45 NEAT1 ENSG00000278144 ENSG00000290057 MALAT1 FAM89B EHBP1L1 ENSG00000289339 ENSG00000290026 SIPA1 AP5B1 OVOL1 CCDC85B FOSL1 PACS1 CNIH2 ENSG00000245156 AP001107.2 YIF1A RIN1 ZDHHC24
ACTN3 CCS CCDC87 TOP6BL SPTBN2 LRFN4 MIR6860 ANKRD13D AP001885.2 RAD9A PTPRCAP CORO1B GSTP1 ACY3 UNC93B1 ALDH3B1 TCIRG1 ENSG00000289908 C11orf24 LOC105369363 TESMIN MYEOV FADD IL18BP INPPL1
MIR139 ARAP1 STARD10 ATG16L2 FCHSD2 AP002761.2 P2RY2 LOC124902709 ENSG00000256347 P2RY6 RELT UCP2 AP003717.4 PGM2L1 AP001372.1 AP001085.1 RNF169 AP001922.3 MYO7A GAB2 TENM4 PCF11 PICALM ENSG00000254699 ME3
CTSC LOC101929174 TMEM123 CUL5 AP003307.1 DIXDC1 BUD13 BUD13-DT AP000757.2 JAML HYOU1 NECTIN1-AS1 ENSG00000289391 AP000842.1 SLC6A12 FBXL14 AC005865.2 ENSG00000291189 ENSG00000242444 AKAP3 NDUFA9 ENSG00000255639 SCNN1A TAPBPL CD27-AS1
VAMP1 ENSG00000269968 RN7SL380P GPR162 PTPN6 PEX5 AC018653.1 CLEC4C AICDA LINC00612 A2M-AS1 BORCS5 LOH12CR2 ATF7IP ENSG00000244573 ENSG00000290040 ST8SIA1 RN7SL38P IRAG2 TM7SF3 PPFIBP1 CAPRIN2 LINC00941 AC010198.1 DENND5B
DENND5B-AS1 ENSG00000255760 FGD4 YARS2 AC087588.3 CPNE8 ENSG00000257718 LRRK2 LINC01779 AC090630.1 YAF2 PPHLN1 PRICKLE1 TMEM117 SCAF11 ENSG00000289046 SLC38A1 SLC48A1 AC121338.1 ASB8 CACNB3 ARF3 ENSG00000272822 DHH TUBA1B
ENSG00000258017 PRPF40B NCKAP5L BCDIN3D-AS1 BCDIN3D RACGAP1 SLC11A2 BIN2 GALNT6 SLC4A8 NR4A1AS ATG101 AC025259.1 KRT80 ENSG00000284883 ENSG00000258120 CSAD ZNF740 ITGB7 AAAS SP7 TARBP2 AC023509.3 MIR196A2 CBX5
COPZ1 ENSG00000289854 OR10P1 ENSG00000257390 BAZ2A NXPH4 LOC124902947 ARHGAP9 MARS1 AGAP2-AS1 MARCHF9 CTDSP2 USP15 MIR6125 KICS2 ENSG00000243024 RASSF3 ENSG00000256917 NUP107 LOC100507250 MDM2 RAB3IP RAB3IP-DT MYRFL PHLDA1
PHLDA1-AS1 BBS10 METTL25 CCDC59 ENSG00000139323 GALNT4 POC1B-GALNT4 ENSG00000270344 ATP2B1 ATP2B1-AS1 LINC02391 ENSG00000205056 PLXNC1 AC073655.1 MIR5700 TMCC3 NR2C1 TMPO TMPO-AS1 ACTR6 ENSG00000257489 GOLGA2P5 ENSG00000257254 HCFC2 GLT8D2
NFYB ENSG00000289557 ALDH1L2 C12orf75 PRDM4 ENSG00000257951 FICD LINC01498 SELPLG MIR4496 CORO1C GIT2 GPN3 FAM216A PPP1CC MIR6760 SH2B3 ATXN2 ATXN2-AS ENSG00000258373 TRAFD1 OAS1 DRC10 TPCN1 SLC8B1
PLBD2 MAP1LC3B2 PRKAB1 PRKAB1-AS1 BICDL1 RAB35 RAB35-AS1 GCN1 RNU4-1 P2RX7 ANAPC5 KDM2B RHOF AC084018.1 SETD1B LINC01089 TIALD BCL7A AC069503.1 HCAR1 ENSG00000280138 CDK2AP1 KMT5A ATP6V0A2 ENSG00000279071
ENSG00000280354 ENSG00000279121 AACS AC122688.2 SLC15A4 ENSG00000279283 PUS1 ENSG00000255992 AC137590.1 AC137590.2 EP400P1 PGAM5 GJB2 IL17D AL161772.1 SACS LINC00327 ENSG00000289332 MTIF3 ENSG00000289827 FLT3 ALOX5AP BRCA2 ZAR1L N4BP2L1
PROSER1 NHLRC3 ENSG00000215483 ENSG00000229473 CHCHD2P11 EPSTI1 ENSG00000277831 RUBCNL MED4 CAB39L SETDB2 PHF11 ARL11 ENSG00000176124 DLEU2 ENSG00000275559 ENSG00000276089 AL137060.3 ENSG00000233672 RNASEH2B CKAP2 CKAP2-DT TBC1D4 KCTD12 AC000403.1
POU4F1 SLITRK5 MIR4500HG GPR180 ENSG00000234267 DOCK9 ENSG00000285448 TNFSF13B ENSG00000233644 MCF2L LAMP1 UPF3A CHAMP1 KLHL33 NDRG2 HNRNPC RN7SL650P TRAV5 TRAV22 TRDV1 TRAV38-1 TRAV38-2DV8 TRDD3 ENSG00000259003 ENSG00000259054
LRP10 BCL2L2 PPP1R3E ZFHX2 ENSG00000258887 NRL PSME1 CIDEB LTB4R NFATC4 GPR33 RNU6-7 AL161665.2 EGLN3 PSMA6 ENSG00000259121 LRR1 RPS29 RPL36AL MGAT2 ENSG00000289531 DDHD1 DDHD1-DT MAPK1IP1L ENSG00000271484
GPR135 PPM1A AL390816.1 SYNE2 ZBTB25 ZBTB1 HSPA2 HSPA2-AS1 GARIN2 TMEM229B ZFYVE26 DCAF5 EXD2 PLEKHD1 AL157996.2 ENSG00000259033 MIR7843 PSEN1 ENSG00000258376 MIR4505 RNA5SP387 ENSG00000280494 LINC02288 TMEM63C MIR1260A
POMT2 GSTZ1 ENSG00000205579 ENSG00000258990 KCNK13 ENSG00000275198 CALM1 AL139193.1 GPR68 AL135818.1 AL356017.1 SYNE3-AS1 LOC124903372 ENSG00000259084 ENSG00000275033 BDKRB2 ENSG00000258691 ENSG00000258620 ENSG00000258404 PPP2R5C ENSG00000259088 AL137779.1 ENSG00000259161 AL118558.3 ENSG00000289482
DYNC1H1 ENSG00000288610 PPP1R13B PPP1R13B-DT MIR4710 ZBTB42 PLD4 PACS2 BRF1 TEDC1 IGHV4-80 NIPA1 AVEN KATNBL1 LOC105370777 ANKRD63 INAFM2 RAD51 RAD51-AS1 SUMO2P15 GCHFR C15orf62 ENSG00000251161 CHAC1 OIP5-AS1
LTK TMEM62 CCNDBP1 AC068724.1 LOC124903478 MAP1A ENSG00000262560 SERINC4 SPG11 AC051619.4 SHF LOC124900354 SECISBP2L SPPL2A DMXL2 AC023906.2 ENSG00000259709 GNB5 ENSG00000259577 MYO5C MNS1 AC084781.1 ANXA2 VPS13C ENSG00000259251
USP3 FBXL22 SNX22 TRIP4 AC100830.2 AC100830.3 MAP2K1 ENSG00000259347 AAGAB IQCH CLN6 ENSG00000260007 AC027088.2 PKM ADPGK ADPGK-AS1 ARID3B ENSG00000260152 PRMT2IP NEIL1 ENSG00000275645 MAN2C1 ENSG00000260274 AC105137.2 SNUPN
ENSG00000260235 CSPG4P13 CTSH ENSG00000277782 ENSG00000286488 ENSG00000176700 ENSG00000291159 PDE8A ENSG00000291212 ENSG00000259375 MIR548AP MRPS11 MRPL46 ISG20 ABHD2 AC013565.3 POLG POLG-DT MIR9-3HG MESP2 IDH2 ZNF774 FURIN HDDC3 UNC45A
CRAT37 SLCO3A1 ENSG00000272888 ENSG00000258754 ENSG00000280304 LYSMD4 AC019254.1 SELENOS ENSG00000226942 MPG MRPL28 WDR90 JMJD8 ANTKMT BAIAP3 JPT2 MAPK8IP3 MRPS34 EME2 MSRB1 NHERF2 RAB26 TBC1D24 AC106820.4 ATP6V0C
ENSG00000259784 MIR3178 ENSG00000289281 CLDN9 BICDL2 MMP25 NAA60 ENSG00000263212 AC006111.1 ADCY9 TFAP4 CDIP1 MGRN1 ENSG00000261442 NUDT16L1 DNAAF8 ANKS3 ENSG00000285952 ROGDI CARHSP1 CARHSP1-DT USP7-AS1 CIITA LITAF GSPT1
TNFRSF17 MRTFB ABCA15P UQCRC2 AC092119.2 EEF2K PALB2 DCTN5 PRKCB IL21R ENSG00000252461 QPRT SPN RN7SKP127 PAGR1 MVP ENSG00000238045 CDIPT CDIPTOSP AC120114.2 HIRIP3 INO80E YPEL3 YPEL3-DT SEPTIN1
FBRS ORAI3 HSD3B7 PYCARD PYCARD-AS1 TRIM72 ITGAM ENSG00000289930 ARMC5 Metazoa_SRP SNX20 MIR138-2 CCL17 ADGRG5 LOC388282 MMP15 CFAP20 ENSG00000260927 SETD6 ENSG00000289004 BEAN1-AS1 TRADD NOL3 ELMO3 RIPOR1
ACD PARD6A CENPT NUTF2 NFATC3 MIR6773 RNU6-1262P ENSG00000279693 CDH1 PDF TERF2 WWP2 EXOSC6 AARS1 DDX19B FCSK MTSS2 ENSG00000279123 PHLPP2 AP1G1 ATXN1L IST1 FA2H AC099508.1 CTRB2
CTRB1 ADAMTS18 AC025284.1 LINC02131 NUDT7 WWOX ENSG00000260479 AC099524.1 ENSG00000289733 MLYCD ENSG00000260932 OSGIN1 AC040169.3 MBTPS1 ENSG00000260018 ENSG00000261471 KLHL36 KIAA0513 ENSG00000289551 LINC02139 AC092275.1 GSE1 GINS2 ENSG00000279907 IRF8
AC092723.5 ENSG00000268804 AC092723.3 FBXO31 MAP1LC3B KLHDC4 ENSG00000260498 AC126696.1 BANP IL17C CYBA SNAI3 RNF166 CTU2 AC138028.5 PIEZO1-AS1 APRT GALNS TRAPPC2L ENSG00000205018 ENSG00000261226 CBFA2T3 AC135782.3 CDH15 AC092120.1
DPEP1 CDK10 LINC02166 SPATA2L VPS9D1 ZNF276 MC1R DEF8 DBNDD1 DRC4 PRDM7 AC090617.1 RAP1GAP2 ZMYND15 CXCL16 CHRNE KIF1C INCA1 SCIMP MED31 C17orf100 TNFSF13 AC016876.3 ENSG00000288748 ENSG00000288929
CHD3 GUCY2D CTC1 RPL26 ENSG00000263809 ENSG00000288750 PIK3R5 PIK3R5-DT AC002091.1 AC005224.1 HS3ST3B1 PMP22 ENSG00000239203 LINC03227 LINC02090 MPRIP AC104024.4 PLD6 AC020558.2 RAI1 FLII SHMT1 LGALS9C EPN2-AS1 SLC47A1
SPECC1 SPECC1-DT MAP2K3 LINC03146 ENSG00000227543 TLCD1 AC010761.6 AC010761.2 TRAF4 AC010761.4 PIPOX MYO18A LOC100421028 ENSG00000264031 GIT1 RNU6ATAC7P C17orf75 PSMD11 MYO1D MYO1D-DT SLFN5 AC022916.1 ENSG00000289211 SLFN11 SLFN13
ENSG00000267312 ENSG00000266101 GRB7 IKZF3 ORMDL3 LRRC3C AC090844.2 PSMD3 THRA RARA ENSG00000287644 RARA-AS1 ENSG00000278918 KRT13 ENSG00000278954 STAT5A STAT5B NAGLU ENSG00000266929 PSMC3IP AC067852.5 AC100793.2 MIR6780A RAMP2 RAMP2-AS1
PTGES3L-AARSD1 RUNDC1 PTGES3L HROB ITGA2B DCAKD ACBD4 ENSG00000262879 ENSG00000263798 ZNF652 ZNF652-AS1 AC091180.3 MIR6165 H1-9P TOB1 TOB1-AS1 AKAP1 AKAP1-DT MSI2 MSI2-AS1 CUEDC1 VEZF1 ENSG00000280233 AC015813.1 TSPOAP1
MIR142HG MIR4736 TSPOAP1-AS1 SUPT4H1 MTMR4 ENSG00000289147 ENSG00000290039 TRIM37 LOC124904039 CLTC AC091271.1 CHCT1 MED13 ENSG00000289293 ACE STRADA ENSG00000265982 LRRC37A3 RGS9 WIPI1 ABCA5 KCNJ2 KCNJ2-AS1 SSTR2 ENSG00000264860
ENSG00000265469 TTYH2 MGC16275 DNAI2 GPRC5C CD300A CD300H CD300LD AC064805.1 NAT9 SLC38A12 HID1 GRB2 MIR3678 MIR6785 AC087289.5 TRIM47 TRIM65 AC087289.2 MRPL38 SPHK1 JMJD6 METTL23 SEC14L1 AC111182.2
SEPTIN9 LOC112268198 TMC6 ENSG00000279886 LINC01993 ENSG00000267737 CYTH1 USP36 TIMP2 ENSG00000262772 LINC01978 EIF4A3 LOC124904076 BAIAP2 AC027601.4 SLC38A10 TMEM105 ENSG00000289913 ACTG1 ENSG00000289182 AC139149.1 FAAP100 NPLOC4 SLC25A10 MCRIP1
P4HB AC145207.2 PCYT2 AC145207.7 ASPSCR1 AC132872.1 LINC01970 AC132938.2 CYBC1 MYL12A AP005329.3 TGIF1 ENSG00000266891 IMPA2 ENSG00000267292 ENSG00000289550 AP005482.2 ENSG00000279275 LDLRAD4 AC011731.1 AC090506.1 RNF125 ENSG00000263917 GAREM1 LOC112268208
MAPRE2 AC011815.2 ARK2N DYM-AS1 MYO5B TCF4 AC012301.2 AC090340.1 NARS1 MALT1 MALT1-AS1 AC104365.3 SEC11C TNFRSF11A PHLPP1 BCL2 AC022726.2 SERPINB8 LOC105372165 ZNF407 ZNF407-AS1 ENSG00000266256 LOC100421527 ENSG00000286186 TXNL4A
MADCAM1 BSG ENSG00000267751 FSTL3 MISP PTBP1 GRIN3B ARHGAP45 SBNO2 CIRBP FAM174C PCSK4 REEP6 MEX3D ADAT3 SCAMP4 MKNK2 IZUMO4 MOB3A AP3D1 DOT1L-AS1 MIR1227 LINGO3 SPPL2B LSM7
GADD45B AC092068.2 SGTA ZNF556 TLE6 FZR1 MFSD12 AC005786.2 HMG20B TBXA2R CACTIN-AS1 TJP3 DAPK3 PIAS4 AC016586.1 AC011498.3 AC011498.6 AC005594.1 LOC105372253 PTPRS RPL36 HSD11B1L MICOS13 FUT6 VMAC
ENSG00000267314 RANBP3 RANBP3-DT SLC25A23 TRIP10 VAV1 INSR ARHGEF18 PNPLA6 CAMSAP3 PCP2 STXBP2 AC008763.1 FCER2 MARCHF2 ENSG00000267986 ENSG00000266950 FBXL12 ICAM1 KEAP1 ATG4D KRI1 MIR4748 ELOF1 ACP5
ZNF20 PRDX2 THSD8 DNASE2 AC020934.2 CALR ENSG00000267582 MIR27A MIR23A MIR24-2 MISP3 MIR1199 ADGRE5 PKN1 NDUFB7 ADGRE3 ZNF333 ADGRE2 HSH2D ENSG00000290070 AC008764.7 ENSG00000279748 TMEM38A F2RL3 HAUS8
NR2F6 MRPL34 BST2 BISPR TMEM221 NIBAN3 COLGALT1 RPL18A IL12RB1 AC005759.1 CIST1 PDE4C SSBP4 ISYNA1 ELL KXD1 KLHL26 ENSG00000213999 LPAR2 LINC00662 LINC02987 AC005307.1 AC005394.1 ZNF507 MIR6887
IGFLR1 NFKBID AC092295.1 ZNF260 SPINT2 MAP4K1 ACTN4 ENSG00000267375 RINL PLEKHG2 DLL3 ENSG00000279759 NUMBL RAB4B ENSG00000171570 AXL TGFB1 TMEM91 ENSG00000213904 CADM4 GEMIN7 AC005757.1 ERCC1 RTN2 PPM1N
SIX5 ENSG00000269148 AC093503.2 PTGIR PRKD2 MIR3190 MIR3191 BBC3 C5AR2 LIG1 ZSWIM9 CA11 FUT2 FUT1 NAPSB NAPSA AC008655.2 ENSG00000142539 SPIB MYBPC2 GARIN5A EMC10 ENSG00000289950 SIGLECL1 ENSG00000268267
RPL9P33 AC010327.5 AC010327.7 PPP6R1 SHISA7 ZNF581 ZNF580 ENSG00000252211 RPS5 ENSG00000236790 AC092617.1 ENSG00000236008 ID2 ID2-AS1 ENSG00000243491 HPCAL1 ODC1 ENSG00000257135 PDIA6 SLC66A3 TRIB2 AC009486.2 KCNS3 ATAD2B UBXN2A
ITSN2 NCOA1 EFR3B DNMT3A OST4 KHK NRBP1 PPP1CB LOC100505774 TRMT61B YPEL5 RASGRP3 ENSG00000290100 CYP1B1 CYP1B1-AS1 ENSG00000280276 DHX57 MORN2 ENSG00000227028 LOC107985876 AC010883.3 TTC7A MCFD2 CALM2 ENSG00000273269
FOXN2 LOC105374593 ENSG00000289627 CCDC88A VRK2 AC068193.1 AC007100.1 PUS10 PEX13 EHBP1 UGP2 ENSG00000289943 AC012368.1 LINC02245 SLC1A4 LINC02576 CEP68 SPRED2 PLEK ENSG00000203395 ARHGAP25 LINC01888 LINC01890 AC016700.3 ANKRD53
SPR PRADC1 CCT7 FBXO41 ALMS1 ENSG00000285068 MTHFD2 GGCX VAMP8 SFTPB IGKC ENSG00000290104 ENSG00000288960 ENSG00000287362 ARID5A SEMA4C AC092636.1 AFF3 TBC1D8 TBC1D8-AS1 RNF149 MIR5696 IL18R1 FHL2 BCL2L11
TMEM87B AC093675.1 ENSG00000234174 DBI C2orf76 TFCP2L1 CLASP1 NIFK-AS1 NIFKP9 MAP3K2 MAP3K2-DT MIR4783 UGGT1 ENSG00000289982 GPR39 MGAT5 CXCR4 ARHGAP15 ZEB2 ZEB2-AS1 ENSG00000275372 ENSG00000276706 RNU6-1275P LINC01931 UPP2
ACVR1 MARCHF7 AC009961.1 SCN9A DHRS9 ENSG00000213160 GAD1 AC007405.2 DLX2 DLX2-DT ENSG00000280414 ATP5MC3 PRKRA ITGA4 AKAP19 GLS AC005540.1 STK17B ANKRD44 ENSG00000225979 MOB4 HSPD1 ENSG00000284084 ENSG00000290905 CFLAR-AS1
CD28 AC008269.1 KLF7 METTL21A KANSL1L AC006994.2 PECR TMEM169 MIR6809 AC009974.2 PRKAG3 WNT10A DNAJB2 SPEG CHPF TMEM198 AP1S3 RHBDD1 ENSG00000290097 DNER SP140L ITM2C GPR55 AC012507.3 AC017104.1
B3GNT7 LINC00471 PTMA NPPC GIGYF2 AC097713.1 LRRFIP1 RAMP1 HES6 PER2 ENSG00000283635 ANKMY1 DUSP28 RNPEPL1 LOC105373973 THAP4 ING5 SOX12 TRIB3 FAM110A NSFL1C SIRPB3P ENSG00000234282 NOP56 MIR1292
UBOX5-AS1 SIGLEC1 CDC25B AP5S1 RASSF2 RRBP1 ZNF133 NAA20 RPL17P1 RN7SL690P ENSG00000280229 ENSG00000278041 GZF1 CST3 ENSG00000232200 ACSS1 ENTPD6 PYGB ABHD12 GINS1 HM13-AS1 ENSG00000289875 MIR3193 FOXS1 HCK
NOL4L AL133343.1 C20orf203 COMMD7 ENSG00000285382 ZNF341 LOC124904890 AL031668.1 ASIP AHCY GGT7 ENSG00000230155 AL035420.1 AL035420.3 ENSG00000232406 TGIF2 TGIF2-RAB5IF SLA2 RBL1 AL136172.1 SNORA71E SLC32A1 PPP1R16B MYBL2 ENSG00000132832
ELMO2 OCSTAMP AL133520.1 ZMYND8 ENSG00000289848 ENSG00000224565 RNU6-563P LINC00494 ARFGEF2 CSE1L CSE1L-DT SNAI1 ENSG00000231265 PEDS1-UBE2V1 PEDS1 PTPN1 AL133230.1 PARD6B BCAS4 ADNP ADNP-AS1 NFATC2 ENSG00000231703 ZNF217 RBM38
ENSG00000218018 ENSG00000124097 ZBP1 ENSG00000215440 PRELID3B ENSG00000228340 LSM14B ENSG00000289236 MTG2 ENSG00000289537 ADRM1 LAMA5 CABLES2 AL499627.1 SLCO4A1 AL357033.1 AL357033.3 ENSG00000277496 NTSR1 YTHDF1 PTK6 HELZ2 GMEB2 TNFRSF6B ARFRP1
ZGPAT ENSG00000273154 AL121845.4 LIME1 SAMD10 MIR6813 IL9RP5 ENSG00000288536 ENSG00000223488 MIR155 LINC00515 APP APP-DT AP001596.1 IFNAR2 IFNAR2-IL10RB ENSG00000237945 ENSG00000159216 DOP1B CLDN14-AS1 ENSG00000289221 VPS26C AP001412.1 ENSG00000235888 MX2
MX1 C2CD2 ZNF295-AS1 UMODL1 UMODL1-AS1 AP001046.1 LINC01679 PDXK AGPAT3 TRPM2 ITGB2 SLX9 LINC01547 LSS MCM3AP-AS1 IL17RA TMEM121B LINC01664 ADA2 AC016026.2 MIR648 TUBA8 AC004471.2 TBX1 AC006547.2
KLHL22 MED15 CRKL YDJC CCDC116 YPEL1 ENSG00000289564 PPM1F ENSG00000224086 IGLVI-70 ENSG00000227710 IGLV6-57 IGLV11-55 VPREB1 ENSG00000254240 ENSG00000226420 IGLJ5 LOC124905170 IGLL1 AP000345.2 ADORA2A HPS4 SRRD NIPSNAP1 LIF-AS1
LIF LIF-AS2 OSM ENSG00000279699 TBC1D10A PES1 TCN2 SMTN LIMK2 PISD Z82244.2 Z82244.1 ENSG00000288777 MB APOL2 AL022313.2 EIF3D ENSG00000201078 RAC2 MFNG AL022315.1 GGA1 KCNJ4 APOBEC3F PDGFB
AL031590.1 SGSM3 ENSG00000272834 ENSG00000227413 MRTFA L3MBTL2 ZC3H7B TEF CSDC2 LOC105373044 SREBF2 POLDIP3 Z93241.1 RNU12 CYB5R3 A4GALT PARVB KIAA0930 AL008718.2 LOC730668 LOC124905134 ENSG00000231711 GRAMD4 TBC1D22A AL008720.1
Z82249.1 MIR6821 TRABD AL022328.3 CR559946.1 CR559946.2 U62317.2 ENSG00000251322 ENSG00000144455 LOC124906209 BHLHE40 BHLHE40-AS1 OGG1 CRELD1 TATDN2 ENSG00000289763 MIR885 LINC02022 IQSEC1 ENSG00000228242 AC093496.1 SLC6A6 ANKRD28 AC090945.1 AC091493.1
C11orf98P3 NGLY1 TGFBR2 RNA5SP128 CLASP2 PDCD6IP PDCD6IP-DT GORASP1 TTC21A AC092053.6 EEF1GP3 SNRK ZNF852 ENSG00000252410 LIMD1 ENSG00000288703 CCRL2 CCR5AS NBEAL2 PTPN23 PTPN23-DT CAMP FBXW12 SLC26A6 SLC25A20
DALRD3 NDUFAF3 USP19 USP4 DAG1 RNF123 INKA1 CAMKV RBM6 TUSC2 LOC101928965 HEMK1 RNA5SP132 PCBP4 ABHD14B ACY1 TLR9 PPM1M DNAH1 PPP2R5CP SFMBT1 ENSG00000280417 PRKCD APPL1 HESX1
AC137936.1 ENSG00000283511 DNASE1L3 KCTD6 AC116036.2 PTPRG EOGT ENSG00000244513 MITF MIR1284 CCDC137P2 AC105265.4 CCDC137P1 AC112219.1 GBE1 RIOX2 NIT2 ENSG00000232830 ALCAM LINC01215 PLCXD2 TIGIT WDR5B ENSG00000242531 WDR5B-DT
PARP9 DTX3L SEMA5B TPRA1 RNA5SP139 ACAD9 ACAD9-DT ENSG00000206417 PLXND1 ENSG00000214301 PCCB AC117394.2 ENSG00000289885 PLCH1 MISO1 TIPARP LINC00886 ENSG00000240875 LINC00881 ENSG00000289409 LINC00880 CCNL1 PPM1L ENSG00000260572 PDCD10
SERPINI1 GOLIM4 AC069243.1 GPR160 SKIL TBL1XR1 LINC00578 ZMAT3 USP13 MCCC1 PARL RPSAP31 ENSG00000283765 POLR2H ETV5 GPS2P2 TPRG1 ENSG00000234076 CCDC50 LINC02028 ENSG00000225742 ATP13A3 ENSG00000233058 XXYLT1-AS1 XXYLT1-AS2
RN7SL36P ENSG00000224769 TNK2 AC124944.3 ENSG00000224614 TFRC LINC00885 ENSG00000289219 ZDHHC1P1 AC092933.2 NRROS ENSG00000288990 PIGX CEP19 MELTF-AS1 FYTTD1 RUBCN FGFRL1 ENSG00000215367 SPON2 TACC3 TMEM129 NELFA TNIP2 SH3BP2
AL121750.1 ENSG00000249673 HTT MSANTD1 RGS12 STX18 STX18-AS1 EVC2 TADA2B CFAP184 CFAP184-OT1 SH3TC1 RNA5SP152 ACOX3 TRMT44 SLC2A9 RBPJ ARAP2 ARAP2-AS1 TLR10 N4BP2 ENSG00000205794 RHOH AC095057.2 ATP8A1
FRYL OCIAD2 LOC124900185 GSX2 CEP135 STAP1 UBA6 UBA6-DT GRSF1 BTC BMP2K BMP2K-DT HNRNPD ENSG00000272677 SEC31A HPSE ARHGAP24 RNU6-112P HERC5 TIGD2 PPP3CA PPP3CA-DT BANK1 UBE2D3 ENSG00000246560
SLC9B1 CYP2U1 CYP2U1-AS1 TIFA SNHG8 SNORA24 PDE5A ENSG00000250322 MFSD8 ABHD18 LARP1B JADE1 ELF2 ENSG00000288785 RAB33B RAB33B-AS1 ENSG00000145391 AC112236.2 ENSG00000286320 USP38 USP38-DT SLC10A7 ENSG00000288998 FHIP1A-DT FHIP1A
AC097375.1 FBXW7 MIR4453HG MIR4453 TMEM154 TRIM2 ENSG00000288637 TMEM131L GLRB SPOCK3 SH3RF1 HPF1 AC114798.1 LINC02363 IRF2 IRF2-DT CENPU SLC25A4 UFSP2 CFAP96 LRRC14B ENSG00000250645 EXOC3 ENSG00000221990 LOC124900931
MED10 ENSG00000287031 LINC02236 MARCHF6 MARCHF6-DT ANKRD33B DAP DAP-DT NACAP6 C5orf22 DROSHA MTMR12 NIPBL NIPBL-DT C9 PTGER4 ENSG00000289540 OXCT1 ENSG00000248668 AC008875.3 PAIP1 NNT ENSG00000248092 ARL15 ENSG00000288957
SNX18 GAPT ENSG00000269961 PIK3R1 SLC30A5 CCNB1 AC010273.2 MAP1B ENSG00000285804 ENSG00000244061 LOC105379030 ENSG00000288883 IQGAP2 ENSG00000213763 SCAMP1 SCAMP1-AS1 ARSB HOMER1 MSH3 DHFR GPR150 RFESD CAST ERAP1 LNPEP
AC009126.1 RGMB RGMB-AS1 SLCO4C1 FBXL17 ENSG00000286503 ENSG00000272523 ENSG00000289260 MCC TRIM36 HMGN1P15 TICAM2 ENSG00000249249 DMXL1 ENSG00000249494 MARCHF3 AC011416.3 ENSG00000290020 CDC42SE2 ACSL6 ENSG00000197536 ENSG00000283782 LINC02863 IRF1 RAD50
AFF4 AFF4-DT DCANP1 TIFAB KLHL3 ETF1 ENSG00000289155 MZB1 SMIM33 UBE2D2 PURA LOC124900193 SPRY4 LINC01844 AC005592.2 HMHB1 RNU6-588P ARSI CD74 SMIM3 CYFIP2 ENSG00000253653 PWWP2A LINC01484 CPEB4
NSG2 HRH2 CLTB NSD1 MXD3 RGS14 SLC34A1 ENSG00000279821 DOK3 N4BP3 PHYKPL MGAT4B MGAT1 ZFP62 GMDS GMDS-DT WRNIP1 ENSG00000232999 ENSG00000232654 RIPK1 ENSG00000272277 CDYL CDYL-AS1 NRN1 F13A1
LY86 ENSG00000230570 TMEM14B TMEM14B-DT ENSG00000272162 SMIM13 NEDD9 THAP12P5 SIRT5 5S_rRNA DTNBP1 ATXN1 ENSG00000229931 KDM1B RNF144B MBOAT1 ENSG00000227803 E2F3 ENSG00000289981 ALDH5A1 KIAA0319 TDP2 ACOT13 C6orf62 ENSG00000288851
RIPOR2 AL133268.2 LINC02980 H4C2 ENSG00000234816 H2BC3 ENSG00000290009 H4C13 LEMD2 ENSG00000233183 KRT18P9 HMGA1 ENSG00000288879 PACSIN1 DEF6 FANCE FKBP5 CLPS LHFPL5 STK38 CDKN1A DINOL CPNE5 ENSG00000285888 C6orf89
FGD2 KCNK17 TREML2 TFEB GUCA1A TBCC PTCRA CNPY3 ENSG00000287825 DNPH1 EXOSC8P1 VEGFA ENSG00000231881 MYMX SLC29A1 HSP90AB1 ENSG00000237530 CD2AP ENSG00000270761 LRRC1 LRRC1-DT DST ENSG00000231441 BEND6 ZNF451
SMAP1 CGAS EEF1A1 ENSG00000229862 SLC17A5 PGM3 RWDD2A ME1 KLHL32 POPDC1 POPDC1-AS1 ENSG00000284999 PRDM1 SCML4 SEC63 ENSG00000272476 SLC60A2 SLC60A2-DT MROCKI ENSG00000228624 CEP85L STX7 VNN1 TBPL1 LOC128092253
LOC124901407 MAP3K5 PEX7 TNFAIP3 ENSG00000237499 HEBP2 ENSG00000215878 LOC124900217 CITED2 ENSG00000232618 PLAGL1 STX11 AL024474.2 RAB32 TAB2 ZC3H12D GINM1 RAET1K ZBTB2 CNKSR3 LOC101928868 ENSG00000288520 AL391863.2 SYNJ2 EZR
AL627422.2 LINC02901 LOC124901449 SOD2 WTAP IGF2R SFT2D1 LOC100289495 MPC1 RPS6KA2 RNASET2 ENSG00000227508 AC147651.3 PDGFA PDGFA-DT ADAP1 CYP2W1 AC073957.1 GPR146 INTS1 AC093734.1 MAFK TMEM184A MIR4655 BRAT1
ENSG00000288792 CARD11 AC006483.2 RNF216 CYTH3 GRID2IP INTS15 LOC124901582 RPA3 COXFA4 AC007029.1 ARL4A HDAC9 CDCA7L KLHL7 ENSG00000230658 ENSG00000288962 SKAP2 JAZF1 ENSG00000234336 ENSG00000225264 DPY19L2P3 ENSG00000283618 ELMO1 CDCA3P1
MIR6838 YKT6 ENSG00000279853 TMED4 AC004938.2 OGDH ZMIZ2 PURB AC004854.2 CCM2 VOPP1 MRPS17 BNIP3P11 NSUN5 BUD23 DNAJC30 ABHD11 CLDN4 LIMK1 EIF4H AC211433.2 GTF2I POR MIR4651 ZP3
PTPN12 SEMA3C DMTF1 DMTF1-AS1 CDK14 AC002456.1 AKAP9 SDHAF3 CCZ1P1 ENSG00000284707 LMTK2 BHLHA15 BRI3 RPS3AP26 BAIAP2L1 GAL3ST4 PPP1R35 PPP1R35-AS1 AC092849.2 TSC22D4 GNB2 SLC12A9 SLC12A9-AS1 SERPINE1 PLOD3
ZNHIT1 CUX1 SH2B2 LRWD1 MIR5090 ENSG00000228393 ENSG00000270764 ENSG00000271482 PUS7 AC004917.1 CBLL1 CBLL1-AS1 AC006159.1 ING3 ZNF800 FSCN3 IRF5 RN7SL306P ENSG00000242162 SMKR1 LINC-PINT MKLN1 LOC100506937 CYREN AC083862.3
LUC7L2 AC083880.1 PARP12 RNU6-797P RNU1-58P RAB19 ADCK2 EPHA1 PDIA4 LOC155060 ATP6V0E2 ATP6V0E2-AS1 REPIN1 REPIN1-AS1 LINC00996 KCNH2 CHPF2 MIR671 PRKAG2 ENSG00000239911 LINC01003 LMBR1 UBE3C NCAPG2 DYNC2I1
FBXO25 PRAG1 NEIL2 CSGALNACT1 XPO7 ENSG00000254064 PDLIM2 TNFRSF10A TNFRSF10A-DT BNIP3L SDAD1P1 MIR4287 PNOC ZNF395 EXTL3 INTS9 HMBOX1 ERLIN2 LOC102723701 FGFR1 AC009630.2 ANK1 CHRNB3 THAP1 ENSG00000286837
FNTA PCMTD1 ENSG00000228801 AC064807.3 LYN RPS20 SNORD54 ENSG00000253603 UBXN2B NSMAF CA8 AC113143.3 AC022182.1 ASPH MIR4470 SGK3 CSPP1 COPS5 TRAM1 LACTB2-AS1 STAU2 LY96 LOC105375924 ZFAND1 E2F5
AC011773.1 ENSG00000260493 OSGIN2 PIP4P2 CDH17 INTS8 NDUFAF6 AC068189.1 POLR2K ENSG00000253666 SNX31 YWHAZ ENSG00000202360 AZIN1 ENSG00000289653 ENSG00000253320 LRP12 EIF3H UTP23 SNTB1 ENSG00000272502 LOC101927588 TRIB1 KCNQ3 SLA
NDRG1 AC105180.2 ZFAT-AS1 ENSG00000276140 ENSG00000277732 TRAPPC9 CHRAC1 DENND3-AS1 SLC45A4 ENSG00000280035 ENSG00000254197 ZNF696 ENSG00000272172 MAFA PLEC PARP10 SPATC1 MIR6847 SLC52A2 CATSPERQ ENSG00000271698 ADCK5 CPSF1 AC233992.3 SLC33A2
DOCK8 AL158832.1 RCL1 UHRF2 KDM4C ZDHHC21 TTC39B PSIP1 CAAP1 B4GALT1 CD72 SIT1 AL133410.2 SPAG8 TMEM8B HINT2 ENSG00000288571 FBXO10 SLC25A51 PRKACG APBA1 AL162412.1 ENSG00000289159 GCNT1 PCA3
PSAT1 RPS2P34 AGTPBP1 TUT7 LINC02834 GAS1RR SEMA4D SYK ROR2 CENPP NOL8 FGD3 CARD19 NINJ1 MIRLET7A1HG FBP1 ZNF367 AL133477.2 ANP32B AL354726.1 AL359710.1 NR4A3 CT70 RPL7AP44 KLF4
TXN SNX30 SNX30-DT BSPRY RGS3 TNFSF8 PHF19 TRAF1 GSN AL513122.2 ZBTB6 MIR600 STRBP NEK6 MIR181A2HG ARPC5L ENSG00000289285 SCAI RALGPS1 ANGPTL2 SLC2A8 NIBAN2 STXBP1 SH2D3C CDK9
MIR3960 MIR2861 FPGS MIR4672 ST6GALNAC4 SLC25A25 NAIF1 PTGES2 PTGES2-DT MIR199B MIR3154 SET ENSG00000234705 IER5L ENSG00000204055 ENSG00000288924 FUBP3 ENSG00000226987 FAM78A BARHL1 RALGDS GBGT1 ENSG00000285245 SURF1 SURF2
FAM163B SARDH LINC02846 SEC16A C9orf163 CCDC183 ENSG00000272679 ENSG00000273066 CLIC3 ABCA2 LINC02908 FUT7 SAPCD2 MAN1B1 MAN1B1-DT MIR3621 LRRC26 TMEM210 ENSG00000261793 TUBB4B TOR4A EXD3 NOXA1 ENTPD8 DPH7
PNPLA4 REPS2 XK ENSG00000289570 MPC1L AC092473.2 USP9X SLC9A7 PLP2 MIR223HG GDPD2 DRP2 ZBTB33 CHCHD2P1 MOSPD1 ENSG00000219930 EOLA1 ENSG00000241489 EOLA1-DT MTMR1 ARHGAP4 HCFC1-AS1 HCFC1 TMEM187 FAM3A
